Organism: Homo sapiens
Source: ChEA3 tissue library, skin
Content: genes co-expressed with the factor in samples of this tissue

Co-expressed genes (299):
GRM8, RP11-454P7.3, AC104057.1, AC000362.1, RP11-667F9.1, AC104073.1, INTS4P2, INTS4P1, SPATA31C2, RP11-345K9.3, TUFMP1, RP11-746P2.3, CCDC144NL, GRAMD4P2, PDE3A, MED15P7, NFYAP1, POTEG, POTEI, INTS4, TBX10, EPHA3, BAGE2, NF1P8, PCDHA3,
OR51J1, RP11-536C10.10, OR51I2, RP11-91P24.3, OR8D2, CENPIP1, POTEE, GTF2IP13, OR8B8, TPTE, OR51Q1, TRPM3, OR51B6, LA16C-3G11.7, AKAP8P1, PCDHA2, RGPD2, TMTC2, OR52D1, OR51M1, FAR2P4, MED15P1, OR8D1, RP11-262H14.5, AACSP1,
RP11-536C10.26, PCDHA8, AC104389.31, OR8C1P, TMPRSS5, OR51B8P, RYR2, AC009310.1, OR51A10P, OR8B2, RP13-492C18.2, OR8A2P, CLPSL1, RP11-335E8.1, FAR2P2, OR8B10P, OR8B4, RP11-419C19.3, OR8B6P, CTD-2269E23.3, OR8X1P, FAR2P1, RP11-328P23.2, EIF3FP1, SUCLA2P2,
GS1-600G8.4, PHF2P2, RP11-299H22.3, OR51I1, OR8G3, POTEH, OR8G2P, ATXN3L, MYH1, KRT8P4, RP11-1415C14.3, AC136616.1, DNM1, MYH4, AC073091.2, HERC2P2, ANKRD30A, CTD-2269E23.2, NF1P6, PES1P1, RP11-275A14.1, GOLGA2P11, SRSF1P1, INTS3, MYH13,
WWP2, OR10D3, DYNC2H1, NBPF5P, DPPA3P3, OR8B9P, SUCLG2P4, OR3D1P, RP11-419L9.1, RP11-42L13.3, PMPCAP1, RP11-344E13.1, RPL32P14, RP11-601H16.1, SLITRK5, MZF1, RP11-419C19.1, CH17-38B12.4, OR51B3P, OGT, PHB2, CTD-2134P3.2, ADGRV1, ST8SIA4, OR8Q1P,
NTN3, AC000374.1, RP11-702C7.1, SLC6A10P, BOD1L1, BX072566.1, OR8G1, USP34, OR8B1P, HNRNPA1P29, PCDHA10, RP11-373A6.1, RP11-124L9.2, OR13G1, PCDHA7, KNTC1, OR51B2, RP11-1023L17.2, AL356585.1, AL356585.2, AGMO, COL9A3, RP11-401G5.1, RP11-848G14.5, ABCC6P1,
SHROOM4, SALL4P1, TNRC6A, ZMYND8, CCDC144BP, SNX18P3, HMGCR, ADAM22, AC002075.3, CHD6, OR51K1P, ACP6, DUXAP9, WDR27, SLC25A24P1, RP11-467M13.3, NSUN5P1, MOCOS, GOLGA8A, CCDC102B, SMG1P5, KCNV2, SNX18P12, MEOX2, GRAMD4P4,
CTB-118P15.3, TAS2R3, MORC4, NF1P7, MS4A13, SPICE1, PCDHA11, GAMTP2, POTEB, BX004987.1, BICD1, DPY19L3, NBEA, AP000705.6, RP11-328P23.3, TICRR, RP11-22B23.1, SORCS1, ALK, MYSM1, OR5AW1P, BIRC6, HERC2, RPP40P1, UBR4,
WI2-88277B6.1, DNHD1, KMT2C, PCDHA6, POTEF, RAC1P9, VN1R53P, ZNF594, RP11-498E11.2, IRS2, HGF, RARRES2P2, SOX5, DNM3, MELTF, ACTBL2, USP24P1, DCAF8, RP11-598D12.4, TFAP2B, PLXNB3, PRSS33, ZNF800, FAM186B, OR51B5,
MPDZ, NR2C2, RBM15, FOXR2, RP11-378I6.2, SYTL5, CREBZF, RHPN1, RP11-497H16.5, RP11-1E11.1, AC087499.5, RP11-746P2.6, PHB1P13, MED15P8, RSL24D1P3, OR6L2P, LRP6, RP11-206P5.2, ZNF75BP, PPFIBP1, SLC5A9, OR8B3, TET1P1, ANK3, BMS1P22,
HERC2P4, ZNF780B, RP11-366M4.14, RP11-378I6.3, ANKRD18A, RBM39, SLC5A3, AL589743.1, ERBB3, FAM27E3, CHRM3, LUC7L3, AC026348.1, MMP16, PHF3, RBM6, AP000769.1, CCDC14, KLF2P1, RP11-124L9.6, GRIA2, ERVW-1, GS1-541M1.2, UGGT2, ATR,
SLC16A6P1, ITGB8, UBR5, VENTXP3, SREK1, TXNL1P1, BTAF1, AC009477.7, STAG3, EYA4, SUGP2, HERC2P10, SLC24A2, HPN, RP11-252A24.2, PCDHA9, ANO5, PDPR, COL19A1, ACACA, SLCO5A1, TUT4, RP11-726G1.1, CCNL2

Transcription factor: ZNF608 (zinc finger protein 608)
